Organism: Escherichia coli K-12 MG1655
Source: iModulonDB, dataset precise278
Method: independent component analysis of an RNA expression compendium
Expression variance explained: 0.00%

Member genes:
- yafC (b0208): putative LysR family transcriptional regulator YafC [Transcription]
- decR (b0447): DNA-binding transcriptional activator DecR [Transcription]
- hslJ (b1379): lipoprotein implicated in Novobiocin resistance [Post-translational modification, protein turnover,and chaperones]
- ldhA (b1380): D-lactate dehydrogenase [Energy production and conversion]
- mokB (b1420): putative regulatory protein MokB
- fliS (b1925): flagellar biosynthesis protein FliS [Cell motility]
- mqo (b2210): malate:quinone oxidoreductase [Energy production and conversion]
- tusB (b3343): sulfurtransferase complex subunit TusB [Translation, ribosomal structure and biogenesis]
- tusC (b3344): sulfurtransferase complex subunit TusC [Translation, ribosomal structure and biogenesis]
- tusD (b3345): sulfurtransferase complex subunit TusD [Translation, ribosomal structure and biogenesis]
- yheO (b3346): putative DNA-binding transcriptional regulator YheO [Function unknown]
- yhfL (b3369): DUF4223 domain-containing lipoprotein YhfL [Function unknown]
- tnaA (b3708): tryptophanase [Amino acid transport and metabolism]
- yjbE (b4026): uncharacterized protein YjbE
- pspG (b4050): phage shock protein G [Function unknown]
- torI (b4501): CPS-53 (KpLE1) prophage; prophage CPS-53 recombination directionality factor and response regulator inhibitor [Transcription]

iModulon: yheO-KO iModulon
Function: Accounts for yheO knock-out
Category: Genomic Alterations
